Organism: Mus musculus
Source: MSigDB 2026.2.Mm, GO biological process

Members (25):
Adipoq Adora1 Corin Coro2b Cyba Drd2 Edn1 Emp2 F2r F2rl1 Gas6 Gja1 Gja5 Inpp5k Kcnn4 Nherf1 Or51e2 Pde1c Pdgfb Ptpro Spx Stc1 Trpv1 Uts2 Uts2r

Set: GOBP_REGULATION_OF_RENAL_SYSTEM_PROCESS
regulation of renal system process
Exact source: GO:0098801
